Organism: Mus musculus
Source: SMPDB, Enrichment Map gene sets
Note: members projected from human orthologs

Genes (1):
- Ace (angiotensin I converting enzyme)

Pathway: Spirapril Metabolism Pathway
Identifier: SMP0000598
